Organism: Dictyostelium discoideum
Source: Gene Ontology annotations
Aspect: molecular function
Evidence codes: IBA biological aspect of ancestor; IEA electronic annotation

Genes annotated directly (1):
- gpi: enables, IEA; IBA

GO term: glucose-6-phosphate isomerase activity
Catalysis of the reaction: alpha-D-glucose 6-phosphate = beta-D-fructose 6-phosphate.
Identifier: GO:0004347
Parent terms: is a intramolecular oxidoreductase activity, interconverting aldoses and ketoses
